microRNA set: Central Nervous System Embryonal Tumor
Species: Homo sapiens
Database: miEAA, HMDD precursor

microRNAs (4):
hsa-mir-134, hsa-mir-21, hsa-mir-221, hsa-mir-222
